Organism: Xenopus laevis
Source: Gene Ontology annotations
Aspect: biological process
Evidence codes: IEA electronic annotation

Genes annotated directly (3):
- gatb.L (glutamyl-tRNA(Gln) amidotransferase, subunit B L homeolog): acts upstream of or within, IEA
- gatc.L (glutamyl-tRNA(Gln) amidotransferase, subunit C L homeolog): acts upstream of or within, IEA
- qrsl1.L (QRSL1, glutaminyl-tRNA amidotransferase subunit A L homeolog): acts upstream of or within, IEA

GO term: glutaminyl-tRNAGln biosynthesis via transamidation
A tRNA aminoacylation process in which glutaminyl-tRNAGln is formed by a tRNA-dependent two-step pathway. In the first step a non-discriminating glutamyl-tRNAGlx synthetase generates the misacylated L-glutamyl-tRNAGln species, and in the second step it is amidated to the correctly charged L-glutaminyl-tRNAGln by a glutamyl-tRNAGln amidotransferase.
Identifier: GO:0070681
Parent terms: is a tRNA aminoacylation
